Organism: Homo sapiens
Source: DSigDB
Evidence: approved drug, PubChem bioassay activity

Targets (1):
- CYP19A1 (cytochrome P450 family 19 subfamily A member 1): Ki 0.00013 uM; IC50 0.0015 uM; IC50 0.008 uM; IC50 0.01 uM

Compound: anastrozole
